microRNA set: GAAUCAC
Species: Rattus norvegicus
Database: miEAA, miRBase Seed family mature

microRNAs (1):
rno-miR-377-3p
